Gene set: GTEx Vagina 20-29 vs 60-69
Species: Homo sapiens
Database: Enrichr library GTEx Aging Signatures 2021
Set type: genes differentially expressed between older and younger samples
Resource: https://gtexportal.org/

Up-regulated or higher (250):
BMPR1B, MMP3, KCNH5, CACNG7, SUPT20HL1, LOC392266, IL25, LOC729558, HHIP, SLC14A1, STRIT1, GXYLT1P6, PCDHA5, PRND, VCAM1, C3, LOC100507477, SGCG, SLITRK3, GADL1, UBD, LRRC3B, ZBTB20-AS1, LINC02060, CCL13,
LRAT, LINC00487, NFIA-AS2, OR52N4, FGF20, C6, PCK1, TARID, FAM133A, NELL1, TRPM3, PTGFR, KANK4, TMEM132E, ABCA9-AS1, PLCXD3, LRRIQ4, NGFR-AS1, NKX3-2, HFM1, GPR88, CCL11, LOC102724594, CP, KCTD16,
ADH4, KRT18P31, POM121L9P, SEC24AP1, MYH2, HBD, CTSG, MMADHC-DT, RGS8, PLA2G2A, SIX1, BRINP3, VN1R110P, CR1L, LINC00870, C14orf39, RASGEF1C, ARHGAP44-AS1, IFITM4P, MYCBP2-AS2, DRP2, PTCHD4, GREM1-AS1, EXOC3L4, ENPP6,
SMTNL1, CYP21A1P, PCOLCE-AS1, RARRES1, USP32P1, KCNA4, LMO3, COLGALT2, ABCC6P2, CEACAM20, MYLK-AS2, C4A, AK5, KHDRBS2, GGTLC4P, ABCC6P1, INSC, GSTM1, P2RX2, CNTFR-AS1, POU3F4, CNTN2, CNTN4-AS2, MTCO3P11, TKTL1,
TBX5-AS1, MIR4500HG, GSC, HTR2C, LINC01563, TUNAR, ERICH2-DT, LINC01797, SLC6A1-AS1, MKX, ZNF534, PRKAR1AP1, NTRK3-AS1, INSRR, HCP5B, LINC02593, CMA1, KARS1P2, PLA2G5, GNG8, LINC00670, KIAA1755, TMEM200C, MTND1P8, RPS16P4,
NRK, WDR72, MAP3K2-DT, MGP, CSP2, ACADL, ASS1P10, LINC01474, RMST, LINC02251, LINC02731, PDE1C, LINC01565, CCL19, OVOS2P, EZHIP, AADACL4, LINC01987, MYL1, VSX1, VEGFD, LINC01638, JCHAIN, RPS14P1, LOC101927533,
SAMD11, TDRD1, PTPRQ, PURPL, FAM138B, C8orf34, LOC105375431, LEFTY2, GAP43, OXCT1-AS1, LINC00506, KCNA5, NOL4, LOC105375166, PTPRVP, LINC02384, DUSP26, LRP1-AS, C16orf89, ZIC1, PRICKLE2-AS3, RNU6-1039P, CDH10, ADRB3, TCEAL6,
TRDN, IGF2-AS, SLITRK5, IGFN1, TMC3, SLC36A2, ZNF385B, SIM1, LOC105370906, TEX15, LOC100506474, HOXC6, RBMXL3, LINC00578, NOX4, PCDH10-DT, PRDM6, RPL21P99, STK32A, SMG1P4, LINC00466, TERLR1, CXCL3, PF4, SORCS3,
ADGRG4, RSPO3, OSTN, LINC01266, CHRM2, FOXG1, FEZF1-AS1, OR52B6, SLC5A7, NPIPB9, KLHL33, MYOC, NTRK3, DPY19L2P4, BMPR1AP1, CCDC175, MAGEC3, IL6, EYA4, IL6-AS1, XKR4, EMX2OS, NPY6RP, OR7E12P, STAC2,
LINC00114, TSSC2, HNF4G, BIRC7, HECW1, LOXHD1, LOC339260, FGF9, ALX1, MMP10, VN1R85P, C7, LOC100506688, ANKRD45, DEPP1, ANO5, SEZ6, TSPYL6, RSPO2, KCNT2, EMILIN3, TYRP1, LRRTM3, TBX5, TNFSF14

Down-regulated or lower (250):
DUOXA2, SOWAHB, CYP2C19, MAB21L4, TMPRSS11E, SPRR2E, KLK7, WFDC21P, LOC388282, ACP3, GPR25, UPK1A, ADGRF4, KRT14, TMPRSS11D, SERPINB2, CREG2, CALML3, SDR9C7, LINC01559, CRISP3, RNF223, PKP1, EREG, LAD1,
SERPINB3, RNF225, SPRR2B, LYPD2, SDR16C5, SPINK7, KRT24, IL36RN, SLURP2, LCE3D, ALOX15B, RNF222, SFTA2, EPS8L1, KLK13, ATG9B, CEACAM7, PPP1R14B-AS1, IGFL1, CPA4, WFDC12, PSCA, MAP3K9-DT, ENDOU, LINC01886,
LINC02621, CEACAM5, KLK9, FABP12, KLC3, FGFBP1, RDH12, CLIC3, PRSS3, HEPHL1, CNFN, KRT3, LINC02471, TMPRSS11F, TMEM45B, MUC21, DKK4, SLC15A1, C5orf46, SERPINB13, SERPINB4, SPRR1B, ALOX12B, CCL22, KLK10,
SACK1C, LCN2, KRT75, KLHDC7A, PLA2G4E, PI3, SACK1A, KLK8, EPGN, CD1B, KRT80, SPRR2F, LCE3A, TEX101, S100A7A, DSC2, C19orf81, EDN3, KRT6C, IL36A, OTOP3, S100A8, SLURP1, TTC9, COL17A1,
NWD2, S100A9, ARHGAP40, PROK1, FUT6, GPR15LG, CRCT1, PNLIPRP3, KLK5, SERPINA12, LCE3E, MAL, KRT4, SPRR4, RAB25, RNASE7, FAM167A, GCNT3, RHCG, ATP6V0A4, ALOX12, TMPRSS11B, KRT1, KRT78, HES2,
IRX4, IL12A-AS1, ATP10B, CD1A, CYSRT1, LOC105371730, SLC6A14, BNC1, LINC00330, ARHGEF4-AS1, SLC26A9, LIPK, VGLL1, CLCA4, PGLYRP3, KRT6A, AKR1B10, GRHL3, CST6, CD177, KLK12, C1orf116, KRT13, LINC01269, S100A14,
SAA1, NMU, TGM3, LINC02487, RASAL1, LINC02323, CSTA, KLK6, A2ML1, KRT16, TMEM40, DHRS9, TMPRSS11GP, CWH43, SULT1E1, UCA1, TMPRSS2, LGALS7B, COXFA4L3, CRNN, TMPRSS11BNL, GIRGL, SPRR3, SPRR2A, SPINK5,
NCCRP1, MANCR, SPRR1A, CALML5, KRT34, KPRP, SLC5A1, KRT6B, PLA2G3, CASP14, CD24, ZCCHC12, FAM25A, RAET1L, DSP, MUC22, LGALS7, SERPINB12, HCG22, SFN, GYS2, ARGLU1-DT, ALDH3B2, SPRR2D, PLA2G4F,
SCEL, S100A7, CHAC1, TTC9-DT, DEFB4A, GJB6, SACK1A-AS1, NKX1-2, KRT16P3, PLA2G4D, SACK1H, GBP6, CD1E, IL1A, DSG1, CLDN17, SERPINA6, PRSS27, IL36G, SULT2B1, AKR1B15, GJB2, SH3PXD2A-AS1, LRRC38, CIMAP2,
CYP2C18, TGM1, KRT9, ZBED2, LINC02303, IVL, SH2D1B, LINC02560, RPTN, KRTDAP, CYP4F22, FUT5, PKP3, CLCA2, ABCA12, IL1RN, FETUB, PITX1, UNC93A, LYPD3, PPP1R14C, TGM5, DSG3, SBSN, KRT76
